metanephric epithelium development
Sus scrofa, Gene Ontology annotations

The process whose specific outcome is the progression of an epithelium in the metanephros over time, from its formation to the mature structure. An epithelium is a tissue that covers the internal or external surfaces of an anatomical structure.

Identifier: GO:0072207
Parent terms: is a kidney epithelium development; part of metanephros development
Child terms with annotated genes: metanephric tubule development (9); metanephric nephron epithelium development (10)
Aspect: biological process
Evidence codes: IEA electronic annotation

Genes annotated directly (3):
- OSR1 (odd-skipped related transcription factor 1): involved in, IEA
- PAX2 (paired box 2): involved in, IEA
- WT1 (WT1 transcription factor): involved in, IEA

Further genes annotated to more specific terms (9):
UMOD SOX9 HES5 LGR4 NPHS2 HES1 POU3F3 PKD1 AQP1
